Organism: Mus musculus
Source: miEAA, miRTarBase mature

microRNAs (1):
- mmu-miR-340-5p

microRNA set: Slc16a14
